Organism: Rattus norvegicus
Source: miEAA, miRBase Seed family mature

microRNAs (1):
rno-miR-1193-5p

microRNA set: UGGUAAA
